Organism: Homo sapiens
Source: DIANA-TarBase v9 (part 3 of 3)

Targets supported by HITS-CLIP, qCLASH, continued:
NHS, KCNK3, PTPRK, PIGG, SZT2, RCOR1, ASXL3, TBC1D20, LMLN, GPATCH2L, LCMT1, MYORG, CASP2, FRAT2, AQP1, USP24, SLC25A33, CDC37L1, ATP6V0A2, FGF13, ZCCHC3, CAMK2G, CHN1, MEX3B, CADPS2,
KPNA4, LRPAP1, COL11A1, SH3D19, PPP2R2D, BICC1, APOLD1, NTRK3, ITPRIPL2, ABL2, ENSG00000282988, TLCD5, SIM1, PCYT2, PEDS1, IGF1, AFDN, RLIG1, GPR37, URI1, ATF6, ALG2, DLG1, VAT1L, CDK13,
FHIP2A, PIKFYVE, CCNF, RNF169, EFR3A, KHDRBS3, PELI2, ETV6, FNIP1, TGFA, ENSG00000285130, PEDS1-UBE2V1, PKD2, SLC4A7, TJP1, USP3, ENSG00000289517, FBXO28, BOD1L1, DCLK1, ARID2, IGHMBP2, PDIA5, MAU2, RSBN1L,
KLHL2, LRIG3, VPS35, BRI3BP, SLAIN2, KIF26B, LRBA, SCIN, UHRF2, MOCOS, PDF, CHM, NPNT, GNE, TNFRSF11A, RRM2B, MAP2K4, USP28, BRPF1, USO1, ERLIN2, CBX4, NECTIN3, SYT13, CD2AP,
ZSWIM6, HEATR5B, RAB4B-EGLN2, CLTCL1, ELP2, MED12, STXBP5, H2AX, PTX3, LOC112694756, ITGA4, EMC8, ITGA2, B3GALNT2, CARD10, B4GALT6, TBCC, ATP11A, TTC28, ARL8A, POLR3A, DTWD2, TNKS2, BRSK1, EIF2AK4,
NID1, CAMSAP1, FBN2, CDS2, LSM14A, VHL, DERA, PDZD8, ENSG00000268173, UNC13B, CUL7, SLC49A4, ACOX1, SRGAP1, ULK1, TYW1, ZNF263, RBMS2, ABCB10, QTRT1, ACER3, HTT, DYRK2, AK4, MBD4,
HDAC6, EXOC5, RIT1, TBC1D32, MCU, TMEM256-PLSCR3, OTUD1, LYRM7, CACHD1, IFFO2, RAB40C, MMP16, MAGI3, CMTM4, RASA2, UBE2Q1, AP1AR, ATM, CDC42BPA, BNIP3L, FBRSL1, RAB33B, HOMER1, NOL10, ADAMTS9,
ACTR10, DENND4B, CBR3, FECH, UBTD2, ZNRF3, PM20D2, EEFSEC, VIRMA, SLC25A24, OTUD3, RPS6KB1, IER3, NR1D1, SLC2A4RG, ENSG00000286001, H2BC8, CIP2A, UGCG, PTPN9, KIAA1586, JAZF1, MIA2, ARID5B, MYO5A,
SPOCK1, SHROOM2, CTC1, CPD, KLHL11, ZNF791, HMCN1, DUSP6, CHIC1, STK4, RNF25, BICD2, BIRC6, RTEL1-TNFRSF6B, SGCB, DIXDC1, PAN2, TMF1, BAG4, WEE1, RRAGC, SSTR1, PTPRG, PLEKHG4, ABCC4,
HACD1, KHNYN, DCAF5, DLAT, NUDT3, ENSG00000284431, PI4KA, PTPRM, KREMEN2, ARIH1, GFPT1, SIAE, COG3, NAMPT, RP2, HRK, RSF1, DKK3, MIGA1, RNF168, ADAM10, CDK8, FMNL2, CLPX, DMXL1,
FOXO3, S100A1, ENSG00000285901, DYSF, CTTNBP2, RIMOC1, ADAMTS12, NOVA1, SMAD6, MAP4K5, BTRC, MAP3K1, FAM43A, USP40, RICTOR, PPP2R5A, DIAPH2, RBCK1, DEPDC1B, TAF11, ZSWIM8, GNA13, H3C10, MINDY2, ENSG00000285779,
SLC35A2, MTMR14, EXT1, ZNF281, SLK, LSM11, NUDCD3, MMD, VPS13A, GPR161, DGKH, BNC1, APPBP2, DPYSL2, TIGD2, CCDC88A, OBSL1, DOCK6, NSUN4, TMEM178B, VLDLR, BUB1, ERMP1, SHCBP1, PTCH1,
ENSG00000284946, RAB21, VMA21, RNF213, MACO1, SLC12A2, IGFBP3, FOSL1, OTUD6B, KLF4, ROR1, GPT2, PAPSS2, LTN1, PAN3, CELSR1, PHLDA1, PTCD3, DENND11, TFCP2, RAB25, OGFRL1, DBF4, DDHD2, CERS6,
PWWP2A, NET1, PRKCI, MTURN, NBEA, LRRC40, LIN7A, CNEP1R1, TMEM127, PSD3, DIP2C, IAH1, SESN2, FIP1L1, DMAP1, TRAPPC14, FBXO3, BRIP1, CPEB2, ZDHHC17, F2RL1, EPG5, KMT2D, YTHDC2, DCUN1D5,
SLC12A6, ENSG00000258539, ABCF2, ENSG00000258790, LRRC73, DNM3, ANKRD33B, PLEKHA5

Targets supported by HITS-CLIP, qCLASH, sRNA-Seq (254):
TSPYL2, SHMT2, API5, SACK1H, HACD3, YTHDF1, CDC42BPB, RBBP7, SMARCA1, MSL1, RIC8A, TBC1D9B, PSMB7, UBR5, UQCC1, RAB32, YAP1, CCAR2, PLAA, THOC2, DCAF6, AXL, UQCR11, UQCRC1, PMPCA,
HSP90B1, CBR1, RPS20, SAP18, EIF2S3, TIMCC, CCAR1, SIK1, DDX49, RPL7L1, AIMP2, TRIO, ARPC5, CCNL2, RPLP0, TOP2B, AFG3L2, MYO19, ALDH9A1, RPS18, H2BC12, PRELID3B, METTL5, KIF5B, PDHB,
CSNK1A1, MARS1, FBXO7, RAD51C, GDI1, GOLGA2, HGS, NIPSNAP2, RPL13A, FOSL2, SAMD1, CYCS, KRT80, LARP4, MCM6, CUL3, TMEM43, COPE, STIP1, FKBP4, RPS16, MRPL38, EMC10, DDX17, MT-CO1,
PAWR, CPSF6, RAB11B, HMGN3, HSPA8, STRAP, POLR2D, MDH1, GLB1, ARL2BP, DDX18, DDX19A, YME1L1, RPS6KA3, MRPL58, CD44, AGFG1, DHX15, PKN1, TRIP13, NPM1, SRM, YBX1, LSM7, KDM1A,
AHCYL1, SLC44A2, CDV3, LSM14B, IQGAP1, AKR1B1, FBXW2, CALR, DHX9, PSAP, TMEM141, GNAI2, AGRN, NDFIP1, GMFB, AP1M1, DLD, DBNL, PPP2CB, GNL3, SKP2, CALM1, FGF2, AUP1, ASPM,
SCP2, MARCHF6, GGCT, GRWD1, ETF1, PDCD2, SEC22B, BPTF, USP22, CCT5, ANKHD1, GARS1, KCTD3, ACTR2, PSMD6, PGAM1, SLC25A5, COPB2, DCTN2, AAGAB, GLRX3, VCP, RHOBTB3, RMDN3, EIF3M,
PSMD13, KDELR1, CHORDC1, HNRNPM, TCP1, MTCH2, SEC11A, ERAL1, RBM5, NDFIP2, COTL1, GALNT2, CSTF2, DCAF12, SRRM2, NDC1, USP11, TFDP1, UBE3C, PRPS1, SET, HSPA9, MTDH, ATP5MC3, SUGT1,
USP19, MTARC1, IQCJ-SCHIP1, GMPS, MRPL42, UXT, LAPTM4B, WAC, ADNP, LMNB1, SREBF1, PARVA, MOCS2, GLUD1, IPO7, GCSH, LAP3, MPZL1, LMAN1, MYC, TRPC4AP, RRAGA, NGDN, SPCS2, ITPRID2,
VAPA, DST, PITRM1, MRFAP1, GLRX2, TIMP2, NOP58, CSNK1D, MTX1, COL7A1, SEH1L, C5orf15, ERP29, CLIC4, FTSJ3, ALAS1, TSR3, GPX1, RAPGEF1, GOLM2, SRPRA, SDHA, RHOB, GPAA1, PSMB2,
BZW1, GLS, CLN6, SMC3, DR1, LYPLA1, PPA1, CD55, PSMD5, SMPD4, SSR2, TNPO1, ZWILCH, ALDH3A2, CLPTM1L, HSPA4, LEPROT, HMGN2, MGAT4B, SMG5, OGT, RPS28, RPL5, SEPHS2, MED25,
PLXND1, EIF2S2, FIBP, PFDN6

Targets supported by HITS-CLIP, sRNA-Seq (862):
AAAS, AAMP, ABCD1, ABHD12, ABHD14A, ABLIM1, ACAA2, ACADVL, ACBD6, ACIN1, ACKR3, ACP1, ACP2, ACTB, ACTL6A, ACTN1, ACTR1A, ADAM9, ADCY3, ADI1, AJUBA, AK1, AKAP1, AKR1A1, ALCAM,
ALDH18A1, ALDH1B1, ALDH7A1, ALDOA, ALG1, ALG5, AMIGO2, ANAPC7, ANXA2, ANXA6, ANXA7, AP1S1, AP2A1, AP2B1, AP2M1, AP3M1, AP3S1, APLP2, APMAP, APP, ARCN1, ARF3, ARHGAP17, ARHGAP21, ARIH2,
ARL2, ARL4A, ARL6IP5, ARL8B, ARMCX3, ARPC1A, ARPC4, ARPC5L, ASAH1, ASNSD1, ATG9A, ATP1B3, ATP2C1, ATP5F1A, ATP5F1D, ATP5PB, ATP5PF, ATP6AP2, ATP6V0B, ATP6V0C, ATP6V1E1, ATP6V1F, ATPAF1, ATRAID, ATRX,
ATXN10, ATXN2L, BANF1, BCAS2, BCLAF1, BCS1L, BECN1, BLVRB, BRMS1, BST2, BTBD1, BTBD3, BTF3, BTF3L4, BUB1B, BZW2, C6orf62, C9orf78, CAD, CALCOCO2, CALU, CAMTA1, CANX, CAP1, CAPN1,
CAST, CBX1, CBX3, CCDC47, CCND3, CCNK, CCPG1, CCT3, CD151, CD2BP2, CD46, CD47, CD59, CD81, CD9, CDC16, CDC20, CDC37, CDC50A, CDCA4, CDIPT, CDK2AP1, CDK5RAP3, CDK9, CELF1,
CENPB, CENPK, CETN2, CFDP1, CFH, CHCHD3, CHCHD7, CHMP1B, CHMP3, CHMP4B, CHMP5, CHTOP, CINP, CLSTN1, CMSS1, CNDP2, CNN3, CNOT2, CNOT8, CNOT9, CNPPD1, COASY, COBL, COG4, COL12A1,
COL5A1, COMMD9, COPB1, COPG1, COPS2, COPS8, COQ9, CORO1C, COX5B, COX7C, CPNE1, CPSF3, CPT1A, CSE1L, CSNK2A1, CTNNAL1, CTPS1, CTSD, CTSL, CUEDC1, CUL1, CUL4A, CWC27, CYFIP1, CYFIP2,
DAP, DAP3, DARS1, DCTPP1, DDX42, DDX54, DEGS1, DEK, DELE1, DENND3, DHDDS, DHPS, DHX30, DIABLO, DIO2, DNAJB1, DNAJB11, DNAJC11, DNM1L, DNTTIP1, DPY19L1, DPYSL3, DROSHA, DUSP1, DUT,
E2F1, ECI1, ECT2, EDC3, EED, EFEMP1, EGLN2, EID1, EIF1AD, EIF1AX, EIF2A, EIF2S1, EIF3F, EIF3J, EIF4A1, EIF4B, EIF4E, EIF4G3, ELAC2, ELP1, EMC1, EMG1, EMP1, EMP2, ENG,
ENO2, ENOPH1, ENSG00000260342, ENY2, EPB41L1, EPHA2, EPHX1, ERCC3, ERLIN1, EXOC3, EXOSC1, EXOSC2, EXOSC3, EXOSC5, FADD, FADS1, FAF2, FAM234A, FANCA, FANCI, FARP1, FBL, FBLN1, FBXW5, FEN1,
FIGNL1, FKBP9, FLOT2, FOXM1, FSTL3, GABARAP, GALNT7, GANAB, GAPVD1, GART, GBE1, GFM1, GGNBP2, GHITM, GLOD4, GLUL, GNB5, GOLGA8A, GOLPH3, GORASP2, GOT1, GOT2, GPAT4, GPC1, GPD2,
GPN1, GPR107, GPS2, GSDME, GSN, GSPT1, GSR, GSS, GTF3C5, GUCD1, GUK1, GUSB, H2AZ2, HADH, HADHA, HADHB, HDLBP, HEATR5A, HERC4, HIGD1A, HIRIP3, HK1, HMCES, HNMT, HNRNPD,
HNRNPF, HNRNPH2, HNRNPH3, HNRNPL, HNRNPR, HP1BP3, HSDL2, HSP90AB1, HSPD1, HTATSF1, IARS1, IDH3B, IDI1, IFI27L2, IFRD1, IGF2BP3, IGFBP7, IKBKG, IL13RA1, ILF2, ILRUN, IMMP1L, IMMT, IMP3, IMP4,
INF2, INTS10, IPO5, IPO8, ISCA1, ISCU, ISY1, ITGA5, ITGAV, ITGB1BP1, ITGB5, ITPR1, JAGN1, JKAMP, KANK2, KDM5C, KHDC4, KIAA1191, KIF11, KIF13A, KIF23, KLHL5, KNTC1, KRT17, KRT19,
KTN1, L1CAM, LAGE3, LAMB3, LARP1, LARP7, LARS1, LAS1L, LDB1, LGALS3, LMF2, LMO7, LONP1, LRP11, LRRC8D, LSM8, LTA4H, LTBR, MACROH2A1, MAD2L2, MADD, MAEA, MAFG, MAGED2, MAP2K1,
MAP7, MAP7D1, MAPK9, MAPRE1, MARCHF7, MAT2B, MATR3, MCFD2, MCM4, MED24, MED8, MELK, MEPCE, MEST, METAP1, METTL23, MFN2, MGRN1, MGST2, MGST3, MICA, MICU1, MID1IP1, MIEN1, MLF2,
MLH1, MLST8, MOB4, MRFAP1L1, MRPL13, MRPL20, MRPL3, MRPL33, MRPL43, MRPL47, MRPS12, MRPS18B, MRPS25, MRPS26, MRPS34, MRPS7, MRPS9, MSANTD3, MSH2, MSI2, MTA2, MTFR1L, MTHFD1L, MTOR, MTRR,
MUC16, MVP, MYBBP1A, MYL12A, MYOF, NAA50, NAP1L1, NAT14, NAXE, NBDY, NBL1, NBR1, NCAPD2, NCAPG2, NCBP1, NCKIPSD, NCOA7, NCOR1, NCOR2, NDC80, NDOR1, NDRG3, NDUFA12, NDUFA8, NDUFAF3,
NDUFB1, NDUFB3, NEDD8, NEK7, NFX1, NIPBL, NIPSNAP1, NME2, NMT1, NOL11, NOMO1, NOMO2, NONO, NPC2, NPDC1, NPTN, NR2F2, NSA2, NSD2, NSL1, NSMCE1, NUB1, NUCB2, NUMA1, NUP155,
NUP205, NUP210, NUP214, NUP85, NUP88, NUP93, NUP98, ODF2, OGDH, OGFR, OLA1, OLFM1, ORMDL1, OSBPL9, OSER1, OTUB1, OXCT1, OXSR1, PABPC4, PACS1, PACSIN3, PAF1, PAICS, PAIP2, PAK2,
PAPSS1, PARK7, PARVB, PBK, PC, PCBP1, PCBP2, PCCB, PCM1, PCMT1, PCSK9, PDCD10, PDCD4, PDCD6IP, PDE3A, PDE4D, PDIA4, PDIA6, PDK4, PDLIM5, PDS5A, PELP1, PEMT, PFAS, PFKM,
PGM1, PHB1, PHF10, PHGDH, PI4KB, PICALM, PIGO, PINK1, PITPNB, PJA2, PLAUR, PLD3, PLIN3, PLP2, PMEPA1, PNISR, PNMA1, PNN, PNP, PNRC1, PODXL, PODXL2, POLA1, POLDIP2, POLR1E,
POLR2B, POLR2C, PPHLN1, PPID, PPIH, PPIL1, PPIP5K2, PPL, PPME1, PPP2R2A, PPP3CA, PPP6C, PPP6R1, PPP6R3, PRAF2, PRC1, PRCP, PRDX2, PRKAA1, PRMT2, PRPF3, PRPF38B, PRPF40A, PRPF6, PRR11,
PSAT1, PSMA1, PSMB3, PSMB6, PSMD10, PSMD3, PSMD4, PSME3IP1, PTGES3, PTK2, PTP4A1, PTP4A2, PTPA, PTPN11, PTPN12, PUM1, PVR, PYCR1, RAB1A, RAB1B, RAB31, RAB5C, RAB5IF, RAB7A, RAB8A,
RABAC1, RABEP1, RABEPK, RACGAP1, RAD23B, RAF1, RAI14, RAN, RANBP6, RAP1B, RAP1GDS1, RASSF1, RBBP4, RBM14, RBM17, RBM22, RBM25, RBM28, RBM6, RBM8A, RBMS1, RCN2, RDX, REPIN1, RETREG2,
RFC4, RFK, RFWD3, RFX5, RHOC, RHOG, RNASEH2A, RNASEK, RNF114, RNF145, RNF20, RNPEP, ROCK2, RPA2, RPE, RPL12, RPL13, RPL29, RPL31, RPL36AL, RPL37, RPL4, RPLP1, RPRD1A, RPUSD1,
RRBP1, RUVBL2, RWDD1, SAMD11, SAMD4B, SAP30, SAR1A, SARAF, SARS1, SBDS, SCAF1, SCAND1, SCCPDH, SCPEP1, SDC2, SDF2L1, SEC16A, SEC24C, SEC62, SELENBP1, SELENOT, SEMA3C, SEPTIN7, SERF2, SERINC1,
SERINC3, SERPINE2, SF1, SF3A3, SF3B4, SF3B6, SFXN1, SGSM3, SH2B1, SH3BP4, SH3BP5, SH3GL1, SH3GLB2, SHC1, SIN3A, SKA2, SLC16A3, SLC20A1, SLC22A5, SLC35B1, SLC35B2, SLC38A1, SLC39A13, SLC71A2, SLF1,
SLTM, SMAD2, SMARCA4, SMARCC2, SMARCD1, SMARCE1, SMC1A, SMC2, SMIM26, SMIM30, SMOC1, SNCA, SNF8, SNRNP25, SNRNP70, SNRPD2, SNRPE, SNU13, SNW1, SNX3, SNX6, SOD1, SPDL1, SPIN1, SPOP,
SPPL2A, SPTAN1, SPTBN1, SREBF2, SRGAP2, SRP14, SRPK1, SRRM1, SRSF3, SRSF7, SSR4, STARD7, STAT1, STAT6, STK25, STK38, STOM, STT3A, STT3B, STX10, SUCLA2, SUMO1, SUN1, SUPT6H, SYNGR2,
SYNM, TAF6, TAGLN2, TARDBP, TAX1BP3, TCEAL4, TCF25, TCIRG1, TES, TEX264, TFG, TGFBI, TGIF1, TGOLN2, THOC5, THOP1, TIMM17A, TIMM17B, TIMM21, TIMM8B, TIPIN, TK1, TM4SF1, TM7SF3, TMBIM1,
TMEM101, TMEM106C, TMEM11, TMEM126B, TMEM184B, TMEM219, TMEM248, TMEM267, TMEM50A, TMEM59, TMEM9B, TMPO, TMUB1, TRAP1, TRIOBP, TRIP12, TSC22D1, TSPAN4, TTC39C, TTLL12, TUB, TVP23B, TWF2, TXNDC5, U2AF1,
U2SURP, UAP1, UBA52, UBAC1, UBAP2, UBE2B, UBE2C, UBE2G1, UBE2I, UBE2L3, UBE2M, UBE2V1, UBE4B, UBL4A, UBR7, UBXN4, UFD1, UGDH, UGP2, UNC45A, UQCRC2, UQCRQ, UROD, USP14, USP33,
UTP18, VAMP7, VDAC1, VMP1, VPS25, VPS51, WARS1, WDR13, WDR45, WDR54, WDR77, WIPF1, WNT5A, XBP1, XPO7, XRCC1, XRCC5, XRN2, XTBD1, YIF1A, YWHAQ, YWHAZ, YY1AP1, ZBTB7B, ZC3H14,
ZCCHC10, ZCCHC17, ZDHHC4, ZDHHC5, ZDHHC6, ZFAND6, ZFR, ZMPSTE24, ZMYND19, ZNF286A, ZNF532, ZNF593

Targets supported by Luciferase Reporter Assay (3):
- COL10A1 (collagen type X alpha 1 chain)
- ITGB1 (integrin subunit beta 1)
- SERPINH1 (serpin family H member 1)

Targets supported by Luciferase Reporter Assay, PAR-CLIP (1):
- PER1 (period circadian regulator 1)

Targets supported by Luciferase Reporter Assay, PAR-CLIP, qPCR (1):
- BMP1 (bone morphogenetic protein 1)

Targets supported by Luciferase Reporter Assay, qPCR (1):
- NKIRAS2 (NFKB inhibitor interacting Ras like 2)

Targets supported by PAR-CLIP (446):
ABHD14B, ACE, ADA, ADAM19, ADAMTS17, ADAMTS20, ADGRA2, ADISSP, ADPRHL1, ADRA2B, AGER, AGFG2, ALG11, ALG6, AMBRA1, ANGEL2, ANKEF1, ANKRD13B, AOC2, APBB1IP, ARC, AREG, ARHGEF2, ARLN, ARMC5,
ASH1L, ATF7, ATG16L1, ATOSA, ATP13A3, AXIN1, AZIN1, B3GNT3, BAHCC1, BAIAP2, BAIAP3, BBS10, BCL11A, BCL11B, BDP1, BICDL1, BLOC1S3, BMS1, BRD10, BRD3, BSDC1, BTBD2, C12orf76, C15orf40, C1orf115,
C21orf91, C2orf76, CACTIN, CAPZA2, CASP8, CASZ1, CBL, CCDC14, CD209, CD226, CD38, CD4, CD80, CDC14A, CDK5RAP1, CDPF1, CDSN, CEACAM1, CFAP107, CHEK1, CHMP6, CHPF2, CHRND, CIB2, CLDN14,
CLDN2, CNNM2, CPLANE2, CPNE7, CSF1, CSRNP1, CUX1, DAZL, DCAF7, DENND5A, DENND6B, DFFB, DHX33, DHX34, DIPK2A, DLK2, DMKN, DMTN, DMWD, DNAJB4, DNASE1L2, DPF1, DPH6, DUSP18, EEIG2,
EIF2B5, ELF4, ELMO2, EML6, ENSG00000283208, ENSG00000285304, ENSG00000286143, EPHB3, EPHB4, EPOP, EPPK1, EPS8L2, ETV4, FA2H, FAM133A, FAM216A, FAM234B, FAM53C, FAM76B, FANCC, FANCM, FBN3, FBXO31, FBXO34, FDX1,
FDXR, FFAR4, FMC1, FOXP4, FYTTD1, GABRQ, GAS2L1, GAS2L3, GASK1A, GDF7, GJA3, GJB3, GNA12, GORASP1, GPAM, GPATCH1, GPATCH3, GPN2, GPR108, GPR174, GPR20, GRAMD1B, GRIK5, GRIP1, GRXCR2,
GSDMB, GSE1, GSTO2, H2BC1, HDAC11, HDGFL3, HIC2, HIST1H3B, HLA-A, HMGCR, HNRNPCL1, HOXD9, HRAS, HROB, HYCC1, IFIT2, IKZF2, IL16, IL17RE, IL1RAP, IL4R, IMPG2, ING1, INHBA, INO80D,
INTU, IPO4, IPPK, IQANK1, IQCE, IQCF1, IRF4, ISL2, ITPRIP, JAK3, JHY, JMJD1C, JMJD8, JUN, KCNB1, KCNJ5, KDM7A, KIF24, KLF16, KLHL21, KLHL28, KNOP1, LATS2, LCLAT1, LCN10,
LDLRAP1, LFNG, LIMD1, LIMK1, LIN7C, LMAN2L, LMO3, LNX2, LRRC4, LY6G6F-LY6G6D, LZIC, MAGEB2, MAGEH1, MAP2K7, MAPK13, MARK2, MARVELD3, MCMBP, MCUR1, MEGF8, MEMO1, MEX3C, MFAP3, MID1, MIEF2,
MKX, MLLT6, MOGS, MR1, MRGBP, MROH6, MRPS33, MSMP, MTBP, MTMR7, MTPAP, MUC5B, MYH13, NAA40, NAB2, NAGLU, NECTIN1, NFIB, NFKB2, NIBAN1, NIPAL1, NLE1, NLGN2, NLRP2, NME3,
NOPCHAP1, NPAS3, NPY1R, NR2C2, NR6A1, NTSR1, NUDCD1, NUP58, OAS3, OLR1, ORAI1, ORC6, ORMDL3, OTUD4, OTX2, P2RY10, P2RY2, P3H3, PARP9, PCGF2, PDCL3, PDP1, PGAP2, PHACTR2, PHAX,
PHF12, PHYHIP, PIAS2, PIK3C2A, PISD, PLCB2, PLCXD2, PLEKHA8, PLK3, POLI, POM121, POM121C, POP1, PRG4, PRKRA, PRLHR, PRR14, PRRC2A, PSMA5, PXYLP1, RAET1L, RASSF3, RASSF5, RBM46, RCBTB1,
RDH13, RGS12, RHBDD3, RIPK1, RNF122, RNF123, RNF126, RNF187, RNF38, RO60, RPS27AP5, RPS4Y1, RREB1, RXRA, S1PR1, SACK1F, SACK1G, SAMD5, SAMD9L, SCAF8, SCAMP2, SCMH1, SCNN1A, SCO2, SELENON,
SERTAD1, SFSWAP, SFT2D3, SGTA, SH3BP2, SIGIRR, SIPA1, SKAP2, SLC18A2, SLC22A14, SLC24A3, SLC29A2, SLC29A3, SLC2A14, SLC36A2, SLC38A7, SLC39A10, SLC3A1, SLC44A4, SLC60A2, SMCO2, SMO, SMTN, SNAP29, SNAPC2,
SNHG32, SNORC, SNRK, SNX8, SP3, ST3GAL1, STAM2, STIM2, STK35, STMP1, STRIP2, TAF4, TAF8, TAP1, TAP2, TBP, TCF20, TGM7, THAP2, THAP4, THEM6, THRA, TLE2, TLR2, TM6SF1,
TMEM223, TMEM238, TMEM41A, TMEM70, TNK1, TNNT1, TNRC6A, TOE1, TOR4A, TP53RK, TPBG, TPCN2, TPRN, TRAF1, TRIM25, TRIM37, TRIM62, TSEN15, TSNARE1, TSPAN19, TSR2, TTC7A, TTF2, TUBA4B, TUBGCP3,
TUSC2, TXNDC16, UBE2J1, UBXN2B, UNC93B1, USP6NL, UTP15, VAC14, VEGFB, WBP1L, WDR24, WDR41, WDR90, WDR97, WRN, WWTR1, XAB2, YEATS2, ZBTB24, ZBTB4, ZCCHC14, ZCCHC7, ZFP64, ZKSCAN3, ZKSCAN7,
ZNF107, ZNF12, ZNF185, ZNF197, ZNF217, ZNF28, ZNF382, ZNF408, ZNF577, ZNF629, ZNF646, ZNF655, ZNF701, ZNF707, ZNF768, ZNF772, ZNF778, ZNF800, ZNF865, ZPR1, ZXDB

Targets supported by PAR-CLIP, Western Blot (1):
- TCL1A (TCL1 family AKT coactivator A)

Targets supported by PAR-CLIP, Western Blot, qPCR, sRNA-Seq (1):
- CDKN1A (cyclin dependent kinase inhibitor 1A)

Targets supported by PAR-CLIP, Western Blot, sRNA-Seq (1):
TP53

Targets supported by PAR-CLIP, qCLASH (33):
- CCDC167 (coiled-coil domain containing 167)
- MXD4 (MAX dimerization protein 4)
- DUSP5 (dual specificity phosphatase 5)
- ARHGEF7 (Rho guanine nucleotide exchange factor 7)
- ISG20L2 (interferon stimulated exonuclease gene 20 like 2)
- MTR (5-methyltetrahydrofolate-homocysteine methyltransferase)
- MYLIP (myosin regulatory light chain interacting protein)
- DCBLD2 (discoidin, CUB and LCCL domain containing 2)
- MALT1 (MALT1 paracaspase)
- EGFR (epidermal growth factor receptor)
- LIF (LIF interleukin 6 family cytokine)
- ABCC2 (ATP binding cassette subfamily C member 2)
- PPP2R1B (protein phosphatase 2 scaffold subunit Abeta)
- SLX4 (SLX4 structure-specific endonuclease subunit)
- ATAD5 (ATPase family AAA domain containing 5)
- LIMS1 (LIM zinc finger domain containing 1)
- ZNF468 (zinc finger protein 468)
- FZD6 (frizzled class receptor 6)
- COA7 (cytochrome c oxidase assembly factor 7)
- ALG10B (ALG10 alpha-1,2-glucosyltransferase B)
- H4C3 (H4 clustered histone 3)
- TMEM62 (transmembrane protein 62)
- AIFM2 (AIF family member 2, ferroptosis suppressor)
- ULBP2 (UL16 binding protein 2)
- CHPF (chondroitin polymerizing factor)
- TGM2 (transglutaminase 2)
- EREG (epiregulin)
- MED17 (mediator complex subunit 17)
- HELZ2 (helicase with zinc finger 2)
- UAP1L1 (UDP-N-acetylglucosamine pyrophosphorylase 1 like 1)
- RETREG3 (reticulophagy regulator family member 3)
- RHPN2 (rhophilin Rho GTPase binding protein 2)
- BCL7A (BAF chromatin remodeling complex subunit BCL7A)

Targets supported by PAR-CLIP, qCLASH, sRNA-Seq (28):
ABCF1 AP2S1 C8orf33 CCNB2 DHX40 DSG2 EHMT1 EIF4H EIF5B GRSF1 HACL2 HYPK KCNK1 MYL6 NELFB NFE2L1 PHB2 PKMYT1 PPP2CA RPL11 RTCB TAF15 TDP2 THUMPD3 TKT
TRIP6 VAPB ZYX

Targets supported by PAR-CLIP, sRNA-Seq (217):
ATIC, WDR82, NQO2, NFKBIA, BCL7B, POMP, GSTO1, UBC, PAQR4, SMUG1, EIF3E, AHCY, ATP5MF, TFRC, SSB, MANF, BLCAP, MCM5, CYB5R3, PCLAF, HNRNPH1, PSIP1, HEG1, ANP32A, CHAF1A,
NGRN, MFF, RABL6, MRPL49, CCNI, FXYD5, LMNB2, LBR, BASP1, CYB561A3, FASTKD4, KIF2C, BCL2L1, UTP3, RPL36, SSR1, HARS2, MSN, SBF1, TIMELESS, SPNS1, PRPF31, TXLNA, P3H4, CDC42EP1,
USP10, PAFAH1B2, TMED3, EIF4A3, DNASE2, RPLP2, NOP14, PRDX6, UBE2D2, MAP4, RAB14, CNN2, THOC7, NUMBL, NIPA2, SELENOF, PPP4C, WLS, HSPA5, LAMTOR1, ATP5F1C, NUTF2, HNRNPA3, MUC1, CFL1,
EEF1D, LY6K, LUC7L2, PPP1R12C, RPL7A, EIF1, CTNNA1, OAZ1, COX6B1, NDUFB2, G6PC3, MZT2A, TXN2, RHOT2, CD63, STK24, MAF1, PGAM5, TPX2, VCL, CDCA5, GATAD2A, RER1, PCID2, ASPH,
TERF2IP, PSMC5, HSD17B4, FCF1, NACC1, MYO10, LDHB, DPM2, TOMM34, TIMM50, CAV2, PLOD3, RRM2, MRPL37, DEF8, TPRKB, ZBED5, CD99, LAMA4, VOPP1, MGLL, B4GALT1, ACTG1, RACK1, MPV17,
ITGA3, CCDC43, CYREN, PAFAH1B3, ALKBH5, RNF4, POLR1D, SLC35A4, SEC14L1, SART1, IST1, HNRNPU, TMEM203, DDX46, DCAF8, RECQL4, TUBA1C, CHD3, RPS29, SLC1A5, MAP2K2, RAP1A, AHNAK, RPS5, STAG2,
EIF2D, KLF5, LPL, CLTB, SNX1, TOM1L1, CYSTM1, DVL1, ALDH3B1, TFPI2, TCF3, ATAD2, CHTF8, RNF167, GPRC5A, PIMREG, SUN2, CRTC3, SUB1, RPL15, F3, PPP2R5D, FADS3, PLK1, TMEM258,
PARP1, LRP5, SLC25A38, ARF5, ST6GALNAC4, CIZ1, HDGF, EXOC7, PLCD3, NDRG1, PIGT, PSMD11, P4HB, SRSF6, TMEM214, ELF3, AATF, FUS, MTRNR2L1, ZDHHC3, SF3B2, UBXN1, PRCC, PNKD, TIMP1,
TUBB6, TFPI, MISP, UBB, IP6K2, DMAC2, ATAD3A, IRAK1, NOP53, MTHFD2, RBM26, QSOX2, ENSA, NUCLEOLIN, RTN4, RALY, PLEKHG3

Targets supported by Western Blot, qCLASH (1):
VIM

Targets supported by Western Blot, qPCR (1):
PSMD9

Targets supported by qCLASH (338):
ABTB2, ACTR3, AKAP12, AMY1A, ANGPTL4, ANP32B, AP3D1, AP5Z1, APOBEC3C, ARF4, ARFGEF1, ARHGAP23, ARHGEF40, ARMC7, ASB13, ASB3, ASF1B, ATP5F1E, ATP6V0D1, BCAT1, BCDIN3D, BOP1, BRK1, C11orf68, C2CD3,
CAMSAP3, CASK, CASP9, CCBE1, CCDC85C, CCDC9B, CCNE1, CCNG1, CCNL1, CCNT1, CDKN2B, CDKN3, CDS1, CEP152, CFAP68, CHAC1, CHCHD10, CHCHD2, CHP1, CHRAC1, CITED2, CLCF1, CLDN1, CMAS, CMTM3,
CNKSR3, COIL, COMMD7, COX5A, CPPED1, CSTF3, CTAGE4, CTAGE8, CYP4F3, CYP51A1, DAD1, DAZ2, DDIT4, DESI2, DHRS11, DHTKD1, DNAI4, DNAJC10, DOCK7, DPP4, DYNC2I2, ECPAS, EDIL3, EEF1AKMT4, EEF1G,
EHBP1L1, EIF4EBP1, ENGASE, ENSG00000255639, ENSG00000267022, ENSG00000268400, ENSG00000288894, ENSG00000290230, ENSG00000290263, ERCC8, ERGIC1, ERO1B, ETFA, FAF1, FAM133B, FAM50A, FAM86B2, FARSB, FBXO21, FGB, FGD4, FOXK1, FOXQ1, FRK, FTL,
FUBP3, FUNDC2, FUOM, FZD1, GAK, GALK1, GALNT5, GAPDH, GIT1, GMDS, GNAT1, GOSR1, GRPEL1, GTF3C3, GYS1, H2BC4, H2BC7, HAUS5, HDAC1, HGH1, HIP1, HK2, HM13, HMGB2, HMMR,
HNRNPUL2, HPGD, HUS1, IFT56, IGFN1, IL31RA, IMPACT, INPP5B, INTS14, INTS4, IYD, JMJD4, KCNJ3, KCNQ1, KCTD9, KIAA2013, KLF10, KLHL7, KRT222, KRT6A, KTI12, LENG9, LMBR1L, LRRC1, MAK16,
MALL, MAP3K10, MARCHF4, MARVELD1, MED1, MEGF6, METTL14, MFHAS1, MKNK2, MMGT1, MNT, MORC4, MRPL1, MRPL35, MRPS18C, MRPS23, MT-ATP6, MT-ATP8, MT-CO2, MT-CO3, MT-CYB, MT-ND2, MT-ND4, MT-ND4L, MT-ND5,
MTMR2, MTRF1L, MYO5C, NABP1, NACA2, NADSYN1, NDUFB9, NECAP2, NGLY1, NIT2, NKX2-3, NKX6-3, NOC3L, NOTCH2NLB, NOTCH2NLC, NPEPPS, NSUN2, P4HA2, PABPC1, PAPPA, PARP11, PARP14, PAX8, PCGF6, PCMTD1,
PDCL, PDGFA, PEX26, PGRMC2, PHC1, PHF8, PMFBP1, POC1B-GALNT4, POTEM, PPT1, PRDM5, PRDX5, PRPS2, PSMB1, PSMB5, PSMC4, PTCH2, PYROXD2, QARS1, QRFPR, RAB10, RAB2A, RAB38, RAB40B, RAB6A,
RAC1, RAD23A, RBMS3, RCN1, REXO1, REXO4, RFLNB, RGPD5, RGS16, RHO, RNF149, RNF43, RNF5, RPL10A, RPL14, RPL19, RPL36A, RPL37A, RPL8, RPL9, RPP25, RPS2, RPS25, RPS3, RPS3A,
RPS6, RPS7, RPS8, RSPO3, RTF2, RTL8B, RTRAF, SAMD8, SAP30BP, SAV1, SDC1, SDHAF2, SEC24B, SELENOS, SENP2, SFN, SFTPA1, SHROOM4, SIRT3, SLC15A2, SLC16A10, SLC35D1, SLC35F5, SLC6A6, SLC6A8,
SLMAP, SMARCD2, SMN1, SP100, SPAG7, SPTLC1, SPTSSA, SRD5A1, SRGAP2C, SRP9, SRRT, SRSF4, SS18, ST13, SUCLG2, SUMO2, SYNJ2BP, TAF4B, TCEA1, THAP8, THOC3, TM4SF18, TMCC3, TMEM134, TMEM179B,
TNFRSF10A, TOPBP1, TRIM27, TRIM35, TRIM39-RPP21, TRIM72, TSPAN17, TXNIP, TXNRD2, TYMS, UBE2H, UBE2W, UCHL1, UCK1, UNC119B, UQCRB, URM1, UTP25, UTP6, VMA12, VPS33A, WASH6P, WASHC2A, WASHC2C, WDR1,
WDR62, WIPI2, XDH, XPC, YBX2, YIPF6, YTHDC1, ZC3H8, ZC3HAV1L, ZNF181, ZNF597, ZNF711, ZRANB2

microRNA: hsa-miR-29b-3p
